Organism: Homo sapiens
Source: Probes & Drugs

Targets (4):
- ADORA1 (adenosine A1 receptor): agonist; biochemical pActivity 8.1; cellular pActivity 8.34
- ADORA2A (adenosine A2a receptor): biochemical pActivity 6.18
- ADORA2B (adenosine A2b receptor): biochemical pActivity 6.18
- ADORA3 (adenosine A3 receptor): agonist; biochemical pActivity 7.4; cellular pActivity 7.4

Compound: CCPA
